# NADPH-iron-sulfur [2Fe-2S] protein oxidoreductase activity

Organism: Sus scrofa
Source: Gene Ontology annotations
Aspect: molecular function
Evidence codes: IEA electronic annotation

Catalysis of the reaction: 2 oxidized [2Fe-2S]-[protein] + NADPH = 2 reduced [2Fe-2S]-[protein] + NADP+ + H+.

Genes annotated directly (1):
- NDOR1 (NADPH dependent diflavin oxidoreductase 1): enables, IEA

Identifier: GO:0160246
Parent terms: is a oxidoreductase activity, acting on iron-sulfur proteins as donors, NAD or NADP as acceptor
